ABalpaap
Caenorhabditis elegans, Alliance of Genome Resources curated wild-type expression

embryonic cell

Identifier: WBbt:0005934
Parent terms: is a embryonic cell

Genes expressed here (5):
- egl-18 (Putative transcription factor egl-18): (Nematoda Life Stage, in situ reporter) PMID:11532911
- elt-6 (Transcription factor elt-6): (Nematoda Life Stage, in situ reporter) PMID:11532911
- hlh-2 (Helix-loop-helix protein hlh-2): (Nematoda Life Stage, immunohistochemistry) PMID:9187144
- pes-1 (Forkhead box protein pes-1): (Nematoda Life Stage, in situ reporter) PMID:8162851
- pha-4 (Defective pharyngeal development protein 4): (Nematoda Life Stage, immunohistochemistry) PMID:9649499
